Disease: developmental and epileptic encephalopathy 51
Species: Danio rerio
Database: Alliance of Genome Resources disease annotations
Description: A developmental and epileptic encephalopathy characterized by onset of intractable seizures and hypotonia in the first days or weeks of life and severely delayed psychomotor development that has material basis in homozygous or compound heterozygous mutation in the MDH2 gene on chromosome 7q11.
Identifier: DOID:0080433
Synonyms: DEE51; early infantile epileptic encephalopathy 51; EIEE51
Parent terms: is a early infantile epileptic encephalopathy; is a autosomal recessive disease; is a developmental and epileptic encephalopathy
Evidence codes: IEA electronic annotation

Associated genes (1):
- mdh2 (malate dehydrogenase 2, NAD (mitochondrial)): implicated via orthology, IEA based on MDH1 (Sce), MDH2 (Hsa)
